Relations of Homo sapiens SCAF8 in MSigDB transcription factor motif sets, through Pathway Commons

SCAF8 has its expression controlled by FOXF2; MAZ; SPI1; YY1; ZBTB14.